KEGG_MEDICUS_REFERENCE_N_GLYCAN_PRECURSOR_BIOSYNTHESIS_ALG6_TO_OST
Homo sapiens, MSigDB 2026.2.Hs, KEGG MEDICUS pathways

Pathway Definition from KEGG: G00007+Glc-P-Dol -- ALG6 >> ALG8 >> ALG10 >> (STT+OST) -> G00009. N-Glycan precursor biosynthesis, ALG6 to OST. Pathway ID: N00681. Pathway type: Reference. Pathway class: nt06015 N-Glycan biosynthesis.

Exact source: N00681

Members (15):
- ALG10 (ALG10 alpha-1,2-glucosyltransferase)
- STT3A (STT3 oligosaccharyltransferase complex catalytic subunit A)
- KRTCAP2 (keratinocyte associated protein 2)
- ALG6 (ALG6 alpha-1,3-glucosyltransferase)
- RPN1 (ribophorin I)
- DAD1 (defender against cell death 1)
- ALG8 (ALG8 alpha-1,3-glucosyltransferase)
- TMEM258 (transmembrane protein 258)
- DDOST (dolichyl-diphosphooligosaccharide--protein glycosyltransferase non-catalytic subunit)
- OSTC (oligosaccharyltransferase complex non-catalytic subunit)
- TUSC3 (tumor suppressor candidate 3)
- STT3B (STT3 oligosaccharyltransferase complex catalytic subunit B)
- RPN2 (ribophorin II)
- MAGT1 (magnesium transporter 1)
- ALG10B (ALG10 alpha-1,2-glucosyltransferase B)
